Organism: Mus musculus
Source: miEAA, NPInter precursor

microRNAs (1):
- mmu-mir-421

microRNA set: NONMMUG027744
